C1orf109
Homo sapiens, miEAA, NPInter precursor

microRNAs (4):
hsa-mir-181c, hsa-mir-181d, hsa-mir-320a, hsa-mir-6766
